# potassium ion transmembrane transporter activity

Organism: Gallus gallus
Source: Gene Ontology annotations
Aspect: molecular function
Evidence codes: IEA electronic annotation

Enables the transfer of potassium ions (K+) from one side of a membrane to the other.

Genes annotated directly (1):
- AQP1 (aquaporin 1): enables, IEA

Further genes annotated to more specific terms (134):
A0A8V0YJ84, A0A8V0ZVR1, A0A8V1A1B4, A0A8V1A2M7, ABCC8, ATP12A, ATP1A1, ATP1A2, ATP1A3, ATP1B1, CNGA2, CNGA3, GRIK1, GRIK3, GRIK4, HCN1, HCN2, HCN3, HCN4, KCNA1, KCNA10, KCNA2, KCNA3, KCNA4, KCNA6,
KCNAB1, KCNAB2, KCNB1, KCNB2, KCNC1, KCNC2, KCNC4, KCND2, KCND3, KCNE1, KCNE2, KCNE3, KCNE4, KCNE5, KCNF1, KCNG1, KCNG2, KCNG3, KCNG4, KCNH1, KCNH2, KCNH5, KCNH6, KCNH7, KCNH8,
KCNIP2, KCNJ1, KCNJ11, KCNJ12, KCNJ13, KCNJ15, KCNJ16, KCNJ2, KCNJ3, KCNJ4, KCNJ5, KCNJ6, KCNJ8, KCNK10, KCNK12, KCNK13, KCNK15, KCNK16, KCNK17, KCNK18, KCNK2, KCNK3, KCNK4, KCNK5, KCNK7,
KCNK9, KCNMA1, KCNMB1, KCNMB2, KCNMB4, KCNN1, KCNN2, KCNN3, KCNQ1, KCNQ2, KCNQ3, KCNQ4, KCNQ5, KCNS1, KCNS2, KCNS3, KCNT1, KCNT2, KCNU1, KCNV1, KCNV2, LETM1, LOC107055327, LOC422276, LOC428244,
LOC429785, LRRC26, LRRC52, LRRC55, P2RX7, PKD2L1, SLC12A1, SLC12A2, SLC12A3, SLC12A4, SLC12A5, SLC12A7, SLC12A8, SLC12A9, SLC24A1, SLC24A2, SLC24A3, SLC24A4, SLC24A5, SLC9A2, SLC9A3, SLC9A4, SLC9A5, SLC9A6, SLC9A7,
SLC9A8, SLC9A9, SNAP25, TMCO3, TMEM175, TMEM38A, TMEM38B, TMEM43, TRPM5

Identifier: GO:0015079
Synonyms: potassium transporter activity
Parent terms: is a metal ion transmembrane transporter activity
Child terms with annotated genes: potassium channel activity (106); P-type potassium transmembrane transporter activity (5); potassium:sodium symporter activity (3); potassium:chloride symporter activity (8); solute:potassium antiporter activity (16)
